Organism: Gallus gallus
Source: Gene Ontology annotations
Aspect: biological process
Evidence codes: IEA electronic annotation

Genes annotated directly (3):
- MSH6 (mutS homolog 6): involved in, IEA
- LIG3 (DNA ligase 3): involved in, IEA
- PARP3 (poly(ADP-ribose) polymerase family member 3): involved in, IEA

Further genes annotated to more specific terms (79):
A0A8V0XUV6, A0A8V0YFQ4, A0A8V0YP06, A0A8V1A9M9, ABL1, ACD, ANKRD1, ATM, ATR, BCL6, BLM, C1QBP, CDT1, CGAS, DACH1, DCP2, DFFA, DFFB, ENPP7, ERCC4, ERCC6, EXOSC10, FAM129B, FANCB, FBXO18,
FBXO5, FIGNL1, FIRRM, GMNN, GN3L, H1-0, H1-01, H1-010, H1-03, H1-1L, H1-1R, HELB, HNRNPU, HSF1, KLHL15, MRE11, MSH2, MSH3, NAT10, NBN, NUDT16L1, OTUB1, P09987, PARPBP, PDS5A,
PIF1, PINX1, PLK1, POLQ, POT1, RAD17, RAD50, RADX, RIF1, RNF169, RTEL1, SHLD2, SHLD3, SLX4, SMCHD1, SMG6, STN1, TEN1, TERF1, TERF2, TERF2IP, TIMELESS, TIPIN, TNKS, TNKS2,
TP53BP1, TWIST1, UBQLN4, XRCC5

GO term: negative regulation of DNA metabolic process
Any process that stops, prevents, or reduces the frequency, rate or extent of the chemical reactions and pathways involving DNA.
Identifier: GO:0051053
Synonyms: down regulation of DNA metabolic process; down-regulation of DNA metabolic process; downregulation of DNA metabolic process; negative regulation of DNA metabolism
Parent terms: is a negative regulation of macromolecule metabolic process; is a negative regulation of nucleobase-containing compound metabolic process; is a regulation of DNA metabolic process
Regulates: negatively regulates DNA metabolic process
Child terms with annotated genes: negative regulation of DNA replication (12); negative regulation of telomere maintenance (23); negative regulation of DNA repair (27); negative regulation of DNA recombination (38); negative regulation of mitochondrial DNA metabolic process (1); negative regulation of DNA catabolic process (2); negative regulation of t-circle formation (2); negative regulation of DNA biosynthetic process (15)
